# TRAP iModulon

Organism: Vibrio natriegens ATCC 14048
Source: iModulonDB, dataset precise104
Method: independent component analysis of an RNA expression compendium
Expression variance explained: 2.70%

Member genes:
- PN96_RS04190: TRAP transporter substrate-binding protein [Secondary metabolites biosynthesis, transport, and catabolism]
- PN96_RS04195: TRAP transporter small permease subunit [Secondary metabolites biosynthesis, transport, and catabolism]
- PN96_RS05400: tripartite tricarboxylate transporter permease [Function unknown]
- PN96_RS05405: tripartite tricarboxylate transporter TctB family protein [Function unknown]
- PN96_RS05410: tripartite tricarboxylate transporter substrate binding protein [Function unknown]
- PN96_RS07405: DASS family sodium-coupled anion symporter [Inorganic ion transport and metabolism]
- PN96_RS23895: hypothetical protein
- PN96_RS09115: TRAP transporter large permease [Carbohydrate transport and metabolism]
- PN96_RS09120: TRAP transporter small permease [Carbohydrate transport and metabolism]
- PN96_RS09125: TRAP transporter substrate-binding protein [Carbohydrate transport and metabolism]
- acs (PN96_RS14410): acetate--CoA ligase [Nucleotide transport and metabolism]
- PN96_RS14415: 3'-5' exonuclease [Replication, recombination and repair]
- PN96_RS14420: DUF294 nucleotidyltransferase-like domain-containing protein [Signal transduction mechanisms]
- PN96_RS14445: cation acetate symporter [Function unknown]
- PN96_RS14450: DUF4212 domain-containing protein [Function unknown]
- PN96_RS17720: acyl-CoA synthetase [Lipid transport and metabolism]
- PN96_RS18285: SDR family oxidoreductase [Lipid transport and metabolism]
- PN96_RS23420: DUF3360 domain-containing protein [Function unknown]

Function: Tripartite ATP-Independent Periplasmic (TRAP) Transporters, TTT transporters
Category: Carbon source utilization
